Phenotype: pronephros development
Species: Danio rerio
Database: ZFIN single-gene phenotypes, by affected structure or process
Description: The process whose specific outcome is the progression of the pronephros over time, from its formation to the mature structure. In mammals, the pronephros is the first of the three embryonic kidneys to be established and exists only transiently. In lower vertebrates such as fish and amphibia, the pronephros is the fully functional embryonic kidney and is indispensable for larval life.
Identifier: GO:0048793
Synonyms: pronephric kidney development
Parent terms: is a kidney development
Child terms with annotated genes: anterior/posterior pattern specification involved in pronephros development (1); cell proliferation involved in pronephros development (1); pronephric nephron development (23); pronephric duct development (5); pronephros morphogenesis (19)
Aspect: biological process

Genes whose perturbation gives this phenotype (29):
- atg5 (ATG5 autophagy related 5 homolog (S. cerevisiae)): (decreased process quality) WIK + MO4-atg5 ZDB-PUB-161224-10
- bbs1 (Bardet-Biedl syndrome 1): (disrupted) WT + MO1-bbs1 ZDB-PUB-140513-124
- bbs10 (Bardet-Biedl syndrome 10): (disrupted) WT + MO1-bbs10 ZDB-PUB-140513-124
- bbs2 (Bardet-Biedl syndrome 2): (disrupted) WT + MO3-bbs2 ZDB-PUB-140513-124
- bbs7 (Bardet-Biedl syndrome 7): (disrupted) WT + MO1-bbs7 ZDB-PUB-140513-124
- bbs9 (Bardet-Biedl syndrome 9): (disrupted) WT + MO3-bbs9 ZDB-PUB-140513-124
- bmp4 (bone morphogenetic protein 4): (disrupted) WT + MO4-bmp4 ZDB-PUB-080306-31; (disrupted) WT + MO2-bmp4 ZDB-PUB-080306-31
- camk2g1 (calcium/calmodulin dependent protein kinase II gamma 1): (process quality) WT + MO1-camk2g1 ZDB-PUB-180418-5
- cdh6 (cadherin 6): (disrupted) WT + MO1-cdh6 ZDB-PUB-070303-8
- daam1a (dishevelled associated activator of morphogenesis 1a): (disrupted) WT + MO3-daam1a ZDB-PUB-110803-42
- dis3l2 (DIS3 like 3'-5' exoribonuclease 2): (disrupted) WT + MO2-dis3l2 ZDB-PUB-131121-3; (disrupted) WT + MO1-dis3l2 ZDB-PUB-131121-3
- elovl1b (ELOVL fatty acid elongase 1b): (disrupted) WT + MO1-elovl1b ZDB-PUB-160415-3
- hdac5 (histone deacetylase 5): (process quality) WT + MO4-hdac5 ZDB-PUB-180418-5
- hdgfl3 (HDGF like 3): (disrupted) li1Tg + MO1-hdgfl3 ZDB-PUB-180530-3
- ift54 (intraflagellar transport 54): (disrupted) AB/TU + MO1-traf3ip1 ZDB-PUB-151022-2; (disrupted) traf3ip1<tp49d/tp49d> ZDB-PUB-151022-2
- nphp1 (nephronophthisis 1): (disrupted) WT + MO2-nphp1 ZDB-PUB-140513-124
- osr1 (odd-skipped related transcription factor 1): (disrupted) AB/TU + MO2-osr1 ZDB-PUB-080915-23
- pals1a (protein associated with LIN7 1, MAGUK p55 family member a): (process quality) pals1a<m520/m520> ZDB-PUB-121012-5
- pax2a (paired box 2a): (process quality) pax2a<tb21/tb21> ZDB-PUB-000505-17; (process quality) pax2a<tu29a/tu29a> ZDB-PUB-000505-17
- pdgfrb (platelet-derived growth factor receptor, beta polypeptide): (decreased process quality) pdgfrb<um148/um148> ZDB-PUB-210728-39
- pkd1a (polycystic kidney disease 1a): (decreased process quality) pkd1a<zf1067/zf1067> ZDB-PUB-161224-10
- six2a (SIX homeobox 2a): (disrupted) WT + MO1-six2a ZDB-PUB-080306-31; (disrupted) WT + MO2-six2a ZDB-PUB-080306-31
- slc7a9 (solute carrier family 7 member 9): (disrupted) zf3664Tg + MO1-slc7a9 ZDB-PUB-210803-12
- tekt1 (tektin 1): (decreased process quality) WT + MO1-tekt1 ZDB-PUB-171110-3; (decreased process quality) li1Tg + MO1-tekt1 ZDB-PUB-171110-3
- tnnt2a (troponin T type 2a (cardiac)): (process quality) WT + MO1-tnnt2a ZDB-PUB-121012-5
- tsc1a (TSC complex subunit 1a): (disrupted) WT + MO1-tsc1a ZDB-PUB-081121-7
- vhl (von Hippel-Lindau tumor suppressor): (decreased process quality) vhl<hu2117/hu2117> ZDB-PUB-180119-1; (decreased process quality) vhl<hu2081/hu2081> ZDB-PUB-180119-1; (disrupted) li1Tg + MO2-vhl ZDB-PUB-150722-7; 2 more
- wt1a (WT1 transcription factor a): (disrupted) li1Tg + MO2-wt1a ZDB-PUB-160415-2
- wt1b (WT1 transcription factor b): (disrupted) li1Tg + MO1-wt1b (AB/TU) ZDB-PUB-070806-12

Further genes annotated to more specific terms (33):
abrab, aldh1a2, anks3, apol1, brca2, cdh17, cyp26a1, efhc2, elmo1, etv4, etv5a, ezrb, fn1a, hnf1ba, inpp5e, irx3b, llgl2, nphs1, nphs2, pdx1, pkd2, podxl, prkci, rac1b, septin15,
sim1a, stx16, tbx16, tbxta, tdgf1, tmem260, wwtr1, yap1
